prostaglandin catabolic process
Canis lupus familiaris, Gene Ontology annotations

The chemical reactions and pathways resulting in the breakdown of prostaglandin.

Identifier: GO:1905344
Synonyms: prostaglandin breakdown; prostaglandin catabolism; prostaglandin degradation
Parent terms: is a prostanoid catabolic process
Aspect: biological process
Evidence codes: IBA biological aspect of ancestor; IEA electronic annotation

Genes annotated directly (2):
- ABHD16A (abhydrolase domain containing 16A, phospholipase): involved in, IEA
- LYPLA2 (lysophospholipase 2): involved in, IBA; IEA
